DNA repair
Rattus norvegicus, Gene Ontology annotations

The process of restoring DNA after damage. Genomes are subject to damage by chemical and physical agents in the environment (e.g. UV and ionizing radiations, chemical mutagens, fungal and bacterial toxins, etc.) and by free radicals or alkylating agents endogenously generated in metabolism. DNA is also damaged because of errors during its replication. A variety of different DNA repair pathways have been reported that include direct reversal, base excision repair, nucleotide excision repair, photoreactivation, bypass, double-strand break repair pathway, and mismatch repair pathway.

Identifier: GO:0006281
Parent terms: is a DNA metabolic process; is a DNA damage response
Child terms with annotated genes: single strand break repair (14); recombinational repair (131); DNA synthesis involved in DNA repair (19); base-excision repair (47); nucleotide-excision repair (53); pyrimidine dimer repair (8); mismatch repair (21); double-strand break repair (234); DNA alkylation repair (8); interstrand cross-link repair (39); mitochondrial DNA repair (7); DNA replication proofreading (3); UV-damage excision repair (30); protein-DNA covalent cross-linking repair (8)
Aspect: biological process
Evidence codes: IBA biological aspect of ancestor; IDA direct assay; IEA electronic annotation; ISO sequence orthology; ISS sequence or structural similarity; TAS traceable author statement

Genes annotated directly (22):
- Apex1 (apurinic/apyrimidinic endodeoxyribonuclease 1): involved in, IEA; ISS; ISO
- Chek1 (checkpoint kinase 1): acts upstream of or within, ISO | involved in, ISO
- Ddb1 (damage-specific DNA binding protein 1): involved in, TAS PMID:12145536; IBA
- Fancl (FA complementation group L): involved in, IBA; IEA; ISO
- Fen1 (flap structure-specific endonuclease 1): acts upstream of or within, ISO | involved in, IBA
- Inip (INTS3 and NABP interacting protein): involved in, IEA; IBA; ISO
- Kmt5b (lysine methyltransferase 5B): involved in, ISS; IEA; ISO
- Kmt5c (lysine methyltransferase 5C): involved in, ISS; IEA; ISO
- Lig1 (DNA ligase 1): acts upstream of or within, ISO | involved in, IDA PMID:1730240
- Mgmt (O-6-methylguanine-DNA methyltransferase): acts upstream of or within, ISO | involved in, IEA; IBA
- Msh2 (mutS homolog 2): acts upstream of or within, ISO | involved in, ISO
- Pwwp3a (PWWP domain containing 3A, DNA repair factor): involved in, ISS; IBA; IEA; ISO
- Rad50 (RAD50 double strand break repair protein): involved in, IEA; ISS; ISO
- Recql5 (RecQ like helicase 5): involved in, ISS; IEA; ISO
- Rfc3 (replication factor C subunit 3): involved in, IBA; IEA
- Smug1 (single-strand-selective monofunctional uracil-DNA glycosylase 1): involved in, IDA PMID:12718542
- Tdp1 (tyrosyl-DNA phosphodiesterase 1): acts upstream of or within, ISO | involved in, IEA; IBA; ISO
- Ube2b (ubiquitin-conjugating enzyme E2B): involved in, IBA; ISO
- Ung (uracil-DNA glycosylase): involved in, TAS PMID:12167490; IEA
- Usp45 (ubiquitin specific peptidase 45): acts upstream of or within, ISO | involved in, IBA
- Vcp (valosin-containing protein): involved in, ISS
- Xpa (XPA, DNA damage recognition and repair factor): acts upstream of or within, ISO | involved in, ISO

Genes annotated directly: involved in, IEA (76):
AABR07035218.1 Alkbh2 Apex2 Apex2l1 Brca1 Brca2 Brcc3 Brcc3dc Brip1 Cenpx Dclre1a Dmap1 Dmc1 Dntt Dot1l Eepd1 Eme1 Eme2 ENSRNOG00000063582 ENSRNOG00000063954 ENSRNOG00000064887 Ercc4l1 Exo1 Fancd2 Fanci
Fancm Gtf2h2 Hmces Hmgb1 Hmgb1l1 Hmgb1l2 Hmgb1l3 Hmgb1l5 Hus1 Kif22 Lig3 LOC108350839 LOC134478941 LOC134483981 LOC134485624 Mbd4 Mutyh Nbn Neil2 Neil3 Nsmce1 Nthl1 Parp3 Pif1 Pnkp
Polb Pole Polh Poli Poll Polm Prkdc Rad18 Rad51 Rad51b Rad51d Rad52 Rbbp8 Recql Rfc1 Rpa2 Rpa3l1 Rps3l1 Rtel1 Sprtn Trex1 Trex2 Uimc1 Wrn Wrnip1
Xrcc5

Genes annotated directly: involved in, IEA; ISO (27):
Macroh2a1, Upf1, Rexo4, Nop53, Ube2t, Xrcc3, Msh6, Rpa3, Parp2, Mus81, Xrcc2, Fan1, Chd1l, Rev1, Slx1b, Zbtb1, Trim28, Ints3, Slx4, Rad51c, Parp1, Adprs, Nme3, Uvrag, Rpa1,
Smarca5, Alkbh1

Genes annotated directly: acts upstream of or within, ISO | involved in, IEA (9):
- Atm (ATM serine/threonine kinase)
- Atr (ATR checkpoint kinase)
- Blm (BLM RecQ like helicase)
- Ercc1 (ERCC excision repair 1, endonuclease non-catalytic subunit)
- Lig4 (DNA ligase 4)
- Neil1 (nei-like DNA glycosylase 1)
- Ogg1 (8-oxoguanine DNA glycosylase)
- Rev3l (REV3 like, DNA directed polymerase zeta catalytic subunit)
- Xrcc1 (X-ray repair cross complementing 1)

Genes annotated directly: involved in, IBA (17):
Bard1, Ep400, Ercc6l, Mad2l2, Mnat1, Rad1, Rfc2, Rfc4, Rfc5, Rmi2, Rnf4, Smarcal1, Timeless, Top3a, Top3b, Ube2u, Wdhd1

Genes annotated directly: acts upstream of or within, ISO (34):
Ercc5, hist1h2ail2, H2ac4, Pms2, Hspa1a, Tp53bp1, H2ac21, LOC100910554, Ercc2, Hist1h2ah, Polq, H2ac10, H2ac12, H2ac1, Hist1h2an, Zmpste24, H2ac23, Hist1h2af, Asf1a, Xpc, H2ax, Hist2h2aa2, H2ac25, Hist1h2ac, H2aj,
H2ac18, Hspa1b, Hist1h2al1, Hdac9, Endod1, Mlh1, H2ac20, Tp53, Hist1h2ai

Genes annotated directly: acts upstream of or within, ISO | involved in, IEA; ISO (4):
Rrm2b, Polk, Ercc6, Ercc4

Genes annotated directly: involved in, ISO (18):
- Aplf (aprataxin and PNKP like factor)
- Bach1 (BACH transcriptional regulator 1)
- Chrna4 (cholinergic receptor nicotinic alpha 4 subunit)
- Ercc3 (ERCC excision repair 3, TFIIH core complex helicase subunit)
- Fbh1 (F-box DNA helicase 1)
- Hinfp (histone H4 transcription factor)
- Hpf1 (histone PARylation factor 1)
- Msh3 (mutS homolog 3)
- Nsmce3 (NSE3 component of SMC5/6 complex)
- Pola1 (DNA polymerase alpha 1, catalytic subunit)
- Psme4 (proteasome activator subunit 4)
- Rps3 (ribosomal protein S3)
- Rrm1 (ribonucleotide reductase catalytic subunit M1)
- Rrm2 (ribonucleotide reductase regulatory subunit M2)
- Ube2a (ubiquitin-conjugating enzyme E2A)
- Usp3 (ubiquitin specific peptidase 3)
- Zfp668 (zinc finger protein 668)
- Zranb3 (zinc finger RANBP2-type containing 3)

Genes annotated directly: involved in, ISS; ISO (5):
Fmr1, Nabp1, Nabp2, Npm1, Park7

Genes annotated directly: involved in, IEA; IBA (8):
- Ddb2 (damage specific DNA binding protein 2)
- Nsmce4a (NSE4A component of SMC5/6 complex)
- Eid3 (EP300 interacting inhibitor of differentiation 3)
- Alkbh3 (alkB homolog 3, alpha-ketoglutarate-dependent dioxygenase)
- Rad9a (RAD9 checkpoint clamp component A)
- Rad17 (RAD17 checkpoint clamp loader component)
- Rad9b (RAD9 checkpoint clamp component B)
- Ino80 (INO80 complex ATPase subunit)

Shown not to apply (3):
- Lig1 : acts upstream of or within, ISO
- Pola1 : involved in, ISS; ISO
- Ankle1 (ankyrin repeat and LEM domain containing 1)

Further genes annotated to more specific terms (202):
Usp47, Cdc7, LOC120093168, Zbtb7a, Ube2v2, Fignl1, Mcmdc2, Prpf19, LOC102557137, Hmgn1, Otud4, Huwe1, Pogz, Pold4, Spata22, Neurl4, Dna2, Hsf2bp, Actr5, Abraxas1, Bend2, Xrcc6, Sfpq, Terb2, Kdm4d,
Meioc, Morc2b, Plk1, Rnf138, Fam111a, Mlh3, Morf4l1, Chchd4, Marf1, Lmna, Ube2n, Gtf2h3, Swi5, Tdg, Zfyve26, Ascc3, Hmgb2l2, Mcm4, Mcm8, Slc25a16, Xrcc4, Yy1, Rad23a, Tex264, Mgme1,
Tdp2, Ap5z1, Htatsf1, Dclre1b, Cetn2, Poln, Msh5, Rad54b, Fanca, Vcpip1, Palb2, Epc1, Nucks1, Trip13, Babam1, Mpnd, Aste1, Elof1, Gtf2h5, Smc5, Usp9x, Ankle1, Ercc6l2, Kdm2a, Hrob,
Smarcad1, Rbx1, Pcna, Fancg, Brd9, Cul4b, Setd2, Rhno1, Fam111al1, Fance, Eya3, Dclre1c, Tnp1, Samhd1, Smchd1, Gtf2h1, Faap24, Spo11, Exd2, Zswim7, Helq, Kat5, Cdkn2d, Aptx, Zmynd8,
Eya1, Rad21l1, Primpol, Hmga1, Fancb, Majin, Rad54l, Nsmce2, Sfr1, Cnot12, Wdr48, Rmi1, Aunip, Msh4, Prdm9, LOC120103497, Babam2, Pold1, Ppp4c, Commd1, Parp9, Sem1, Gins2, Tex12, Smc6,
Chd4, Iffo1, Gtf2h4, Usp7, Spidr, Csnk2a1, Mbtd1, Hmgb2, Hells, Rnf8, Setx, Mcm3, Xab2, Fto, Rnf168, Rnf169, Bivm, Psmd14, Rec8, Paxx, Rfwd3, Whr1, Zgrf1, Mc1r, Rad51ap1,
Zcwpw1, Meiob, Trpc2, Tonsl, Xndc1n, Csnk2a2, Gen1, Fancc, Hmgb2l1, Sirt1, Gins4, Dtx3l, Mcm9, Firrm, Ddx1, Rnf138l1, Six6os1, Mre11, Sycp3, Ercc8, Brme1, Topbp1, Terb1, Mcm2, Sirt6,
Cyren, Mpg, Pms1, Faap100, Apbb1, Nhej1, Chek2, Uvssa, Ggn, Cdca5, Polg, Kash5, Faap20, Mta1, Hmga2, Swsap1, Fancf, Pold3, Ap5s1, Rnaseh2a, Exo5, Setmar, Sycp1, Mms22l, Haus3,
Esco2, Rad23b
